Transcription factor: die-1 (C2H2-type domain-containing protein)
Species: Caenorhabditis elegans
Database: TFLink, small- and large-scale evidence

Targets (25):
- rpl-35 (Large ribosomal subunit protein uL29)
- ajm-1 (Apical junction molecule;Apical junction molecule ajm-1)
- sre-23 (Serpentine Receptor, class E (Epsilon))
- rpl-15 (Large ribosomal subunit protein eL15)
- wrt-3 (Warthog protein 3)
- tasp-1 (TASPase homolog)
- tpra-1 (Transmembrane protein adipocyte-associated 1 homolog)
- col-185 (Nematode cuticle collagen N-terminal domain-containing protein)
- mrps-28 (Mitochondrial Ribosomal Protein, Small)
- aat-3 (Large neutral amino acids transporter small subunit 1)
- sms-3 (Putative phosphatidylcholine:ceramide cholinephosphotransferase 3;Sphingomyelin synthase-like domain-containing protein)
- lgc-11 (Neur_chan_LBD domain-containing protein)
- nhr-193 (Nuclear Hormone Receptor family)
- chst-1 (Carbohydrate sulfotransferase chst-1)
- ptrn-1 (Patronin (microtubule-binding protein) homolog)
- sec-15 (Exocyst complex component 6)
- nrde-2 (Nuclear exosome regulator NRDE2)
- gst-27 (glutathione transferase)
- bath-46 (BTB domain-containing protein)
- paqr-1 (Adiponectin receptor protein 1;Progestin and adipoQ receptor-like protein 1)
- cyp-43A1 (Cytochrome P450)
- atad-3 (ATPase family AAA domain-containing protein 3)
- pck-2 (Phosphoenolpyruvate carboxykinase)
- unc-132 (NadR/Ttd14 AAA domain-containing protein)
- try-3 (Peptidase S1 domain-containing protein)
